Phenotype: Membranous vitreous appearance
Species: Homo sapiens
Database: Human Phenotype Ontology gene annotations
Description: Vitreous humor of the eye displaying consisting of a vestigial gel in the retrolental space bounded by a convoluted membrane.
Identifier: HP:0031153
Synonyms: Membranous anomaly; Membranous vitreous; Membranous vitreous phenotype
Parent terms: is a Abnormal vitreous humor morphology

Genes with this phenotype in their diseases (1):
- COL2A1 (collagen type II alpha 1 chain): Stickler syndrome type 1 (OMIM:108300)
